Disease: dilated cardiomyopathy 1II
Species: Homo sapiens
Database: Alliance of Genome Resources disease annotations
Description: A dilated cardiomyopathy that has material basis in mutation in the CRYAB gene on chromosome 11q23.
Identifier: DOID:0110450
Synonyms: CMD1II
Parent terms: is a autosomal dominant disease; is a dilated cardiomyopathy
Evidence codes: IAGP association of genotype and phenotype

Associated genes (1):
- CRYAB (crystallin alpha B): implicated, IAGP
